Organism: Candida albicans SC5314
Source: Gene Ontology annotations
Aspect: molecular function
Evidence codes: IBA biological aspect of ancestor; IDA direct assay; IEA electronic annotation; IMP mutant phenotype

Genes annotated directly (5):
- CAALFM_C203780CA: enables, IBA
- CAALFM_C300570CA: enables, IBA
- CAALFM_C503930CA (uncharacterized protein): enables, IBA
- PPH21: enables, IMP PMID:40885126; IEA
- SPO7: contributes to, IBA

Genes annotated directly: enables, IEA (5):
SIT4, CAALFM_C500750CA, CAALFM_C400580WA, CAALFM_C307460WA, CMP1

Shown not to apply (1):
- PHO15 (4-nitrophenylphosphatase): enables, IDA PMID:30304493

Further genes annotated to more specific terms (32):
- CAALFM_C104640WA (triacylglycerol lipase)
- CAALFM_C401300WA
- CAALFM_C600700CA
- CAALFM_C700840CA
- CDC14
- CPP1
- GLC7
- LTP1
- MIH1
- OCA1
- OCA6 (protein-tyrosine-phosphatase)
- PPG1 (putative serine/threonine-protein kinase)
- PPH3
- PPS1 (Pps1p)
- PPT1
- PPZ1 (salt homeostasis regulator)
- PTC1
- PTC2
- PTC4
- PTC5
- PTC6
- PTC7
- PTC8 (Ptc8p)
- PTP1
- PTP2
- PTP3
- SAL6 (Sal6p)
- SIW14
- SSU72
- TEP1 (putative phosphatidylinositol-3,4,5-trisphosphate 3-phosphatase)
- TPD3
- YVH1

GO term: phosphoprotein phosphatase activity
Catalysis of the reaction: a phosphoprotein + H2O = a protein + phosphate. Together with protein kinases, these enzymes control the state of phosphorylation of cellular proteins and thereby provide an important mechanism for regulating cellular activity.
Identifier: GO:0004721
Synonyms: phosphoprotein phosphohydrolase activity; protein phosphatase activity
Parent terms: is a phosphatase activity; is a catalytic activity, acting on a protein
Child terms with annotated genes: protein serine/threonine phosphatase activity (23); protein tyrosine phosphatase activity (12); protein tyrosine/serine/threonine phosphatase activity (6); protein tyrosine/threonine phosphatase activity (1); MAP kinase phosphatase activity (2)
